Structure: cloaca
Species: Mus musculus
Database: Alliance of Genome Resources curated wild-type expression
Description: The cloaca (CL) (TS:17-TS:20) is an epithelial lined cavity derived from endoderm, seen early in embryonic development and located at the posterior end of the embryo. The cloaca undergoes septation to form the urogenital sinus (ventral) and hindgut (dorsal). This common cavity is referred to as the cloaca until the urorectal septum makes contact with the skin at the surface of the embryo, and completely septates the urogenital sinus from the hindgut at TS:21. The cavity that remains, becomes part of the urogenital sinus and urethra.  The cloaca is comprised of cloacal epithelium lining the lumen and the adjacent cloaca associated mesenchyme. Part of the cloacal epithelium forms the cloacal membrane.
Identifier: EMAPA:27573
Parent terms: part of urinary system
Child terms with annotated genes: cloacal membrane (5); cloacal epithelium (7); cloaca associated mesenchyme (11)
Aspect: anatomical structure

Genes expressed here (42):
- Aldh1a2 (aldehyde dehydrogenase family 1, subfamily A2): (TS17, immunohistochemistry) PMID:10570467
- Apcdd1 (adenomatosis polyposis coli down-regulated 1): (TS17, RNA in situ)
- Bmp7 (bone morphogenetic protein 7): (TS17, RNA in situ)
- Cd34 (CD34 antigen): (TS17, RNA in situ)
- Col19a1 (collagen, type XIX, alpha 1): (TS17, RNA in situ)
- Cyp26a1 (cytochrome P450, family 26, subfamily a, polypeptide 1): (TS17, RNA in situ) PMID:10354487
- D130062J21Rik (RIKEN cDNA D130062J21 gene): (TS17, RNA in situ)
- Dsp (desmoplakin): (TS18, RNA in situ) PMID:17576135
- Dync1i1 (dynein cytoplasmic 1 intermediate chain 1): (TS17, RNA in situ)
- En1 (engrailed 1): (TS17, immunohistochemistry) PMID:19940436
- Etl4 (enhancer trap locus 4): (TS17, knock-in reporter) PMID:21069351; (TS20, knock-in reporter) PMID:21069351; 1 more
- Fgf8 (fibroblast growth factor 8): (TS19, RNA in situ) PMID:12074550
- Foxa1 (forkhead box A1): (TS17, RNA in situ) PMID:9415428
- Fzd6 (frizzled class receptor 6): (TS17, RNA in situ) PMID:10559494
- Fzd8 (frizzled class receptor 8): (TS17, RNA in situ) PMID:10559494
- Gata2 (GATA binding protein 2): (TS17, knock-in reporter) PMID:15542836
- Gja1 (gap junction protein, alpha 1): (TS17, RNA in situ)
- Hs3st3b1 (heparan sulfate (glucosamine) 3-O-sulfotransferase 3B1): (TS17, RNA in situ)
- Hyls1 (HYLS1, centriolar and ciliogenesis associated): (TS20, RNA in situ) PMID:15843405
- Igdcc3 (immunoglobulin superfamily, DCC subclass, member 3): (TS17, RNA in situ)
- Igf1 (insulin-like growth factor 1): (TS17, RNA in situ)
- Kcnab1 (potassium voltage-gated channel, shaker-related subfamily, beta member 1): (TS17, RNA in situ)
- Kit (Kit proto-oncogene receptor tyrosine kinase): (TS17, RNA in situ)
- Klf4 (Kruppel-like transcription factor 4 (gut)): (TS17, RNA in situ) PMID:10767086
- Klf5 (Kruppel-like transcription factor 5): (TS17, RNA in situ) PMID:10767086
- Krt5 (keratin 5): (TS19, RNA in situ)
- Osr1 (odd-skipped related transcription factor 1): (TS18, knock-in reporter) PMID:28724605
- Parm1 (prostate androgen-regulated mucin-like protein 1): (TS17, RNA in situ) PMID:22766399
- Parp9 (poly (ADP-ribose) polymerase family, member 9): (TS17, RNA in situ) PMID:18069692
- Ptgfr (prostaglandin F receptor): (TS17, RNA in situ)
- Ptn (pleiotrophin): (TS17, RNA in situ)
- Ptp4a2 (protein tyrosine phosphatase 4a2): (TS17, RNA in situ)
- Ret (ret proto-oncogene): (TS18, RNA in situ)
- Scd2 (stearoyl-Coenzyme A desaturase 2): (TS17, RNA in situ)
- Shh (sonic hedgehog signaling molecule): (TS19, RNA in situ); (TS17, RNA in situ) PMID:20145239; 1 more
- Sostdc1 (sclerostin domain containing 1): (TS17, RNA in situ)
- Spint2 (serine protease inhibitor, Kunitz type 2): (TS17, RNA in situ)
- Tfap2b (transcription factor AP-2 beta): (TS17, RNA in situ)
- Tle4 (transducin-like enhancer of split 4): (TS17, RNA in situ)
- Trp63 (transformation related protein 63): (TS18, immunohistochemistry) PMID:15371309; (TS20, immunohistochemistry) PMID:15371309
- Vcan (versican): (TS17, RNA in situ)
- Wnt5a (WNT family member 5A): (TS17, RNA in situ)

Further genes annotated to more specific terms (13):
- Axin2 (axin 2)
- Bmp4 (bone morphogenetic protein 4)
- Cdh1 (cadherin 1)
- Ctxn3 (cortexin 3)
- Dkk1 (dickkopf WNT signaling pathway inhibitor 1)
- Foxa2 (forkhead box A2)
- Gli1 (GLI-Kruppel family member GLI1)
- Pdgfra (platelet derived growth factor receptor, alpha polypeptide)
- Ptch1 (patched 1)
- Six1 (sine oculis-related homeobox 1)
- Six2 (sine oculis-related homeobox 2)
- Wnt3 (WNT family member 3)
- Wnt9b (WNT family member 9B)
